Influenza A virus (A/Beijing/39/1975(H3N2)): curated Gene Ontology annotations
Source: UniProt-GOA
Evidence codes: ISS sequence or structural similarity

host cell cytoplasm (cellular component, GO:0030430)
- PA (Protein PA-X): located in, ISS

host cell nucleus (cellular component, GO:0042025)
- PA: located in, ISS
